Organism: Schizosaccharomyces pombe
Source: PomBase single-locus phenotype annotations

Genes whose perturbation gives this phenotype (8):
- csi1 (protein Csi1): csi1delta (deletion, transcript expression level) PMID:26744419
- gad8 (serine/threonine protein kinase (AGC family) Gad8): gad8delta (deletion, quantitative PCR) PMID:29632066
- nts1 (protein Nts1): nts1delta (deletion, quantitative PCR) PMID:40520116
- paf1 (RNA polymerase II-associated Paf1 complex protein): paf1delta (deletion, quantitative PCR) PMID:29632066
- sgo2 (shugoshin Sgo2): sgo2delta (deletion, quantitative PCR) PMID:40520116
- shg1 (Set1C complex subunit Shg1): shg1delta (deletion, quantitative PCR) PMID:25356590
- tor1 (TORC2 serine/threonine protein kinase Tor1): tor1delta (deletion, quantitative PCR) PMID:29632066
- tsn1 (translin): tsn1delta (deletion, transcript expression level) PMID:27183912

Phenotype: normal subtelomeric heterochromatin RNA level
A cell phenotype in which the amount of RNA derived from subtelomeric heterochromatin forming regions is normal (i.e. indistinguishable from wild type). Total RNA or a specific RNA, such as the mRNA transcribed from a gene of interest, may be affected.
Identifier: FYPO:0005602
Synonyms: normal subtelomere-derived RNA level; normal subtelomere-derived RNA level during vegetative growth; normal subtelomere-derived RNA transcript level
Parent terms: is a normal RNA level during vegetative growth
